Relations of Homo sapiens TBCD in curated interaction databases, through Pathway Commons

TBCD interacts with ABCE1 (BioGRID) [PMID 25659154]; ACBD3 (BioGRID) [PMID 22863883]; ACD (IntAct/BioGRID) [PMID 21044950]; ACTN4 (BioGRID) [PMID 35831314]; APEH (BioGRID) [PMID 22863883]; APP (BioGRID) [PMID 21832049]; ARL2 (IntAct/BioGRID/HPRD) [PMID 10831612, 12912990, 18588884, 26344197, 33961781, 35271311 and 1 more]; ARL3 (IntAct) [PMID 18588884]; ARMC5 (BioGRID) [PMID 33961781]; ATG7 (BioGRID) [PMID 22863883]; BAG2 (BioGRID) [PMID 33961781]; BSG (IntAct/BioGRID) [PMID 26186194, 28514442, 33961781]; C9orf78 (BioGRID) [PMID 35241646]; CAPN2 (BioGRID) [PMID 35831314]; CCNF (BioGRID) [PMID 36114006]; CCT8L2 (BioGRID) [PMID 33961781]; CDHR2 (BioGRID) [PMID 33961781]; CFTR (IntAct) [PMID 36012204]; CLEC16A (BioGRID) [PMID 36538041]; CLINT1 (BioGRID) [PMID 35271311]; CLUAP1 (BioGRID) [PMID 29615496]; COMMD4 (BioGRID) [PMID 33875784]; CRYL1 (IntAct/BioGRID) [PMID 28514442, 33961781]; CTDP1 (IntAct/BioGRID) [PMID 31240132]; CTDSP1 (BioGRID) [PMID 33961781].
TBCD interacts with CUL3 (BioGRID) [PMID 22863883, 35563538]; D2HGDH (BioGRID) [PMID 33961781]; DEXI (IntAct/HPRD) [PMID 16169070]; DUSP16 (BioGRID) [PMID 33961781]; EFNA4 (BioGRID) [PMID 33961781]; FAF2 (BioGRID) [PMID 26389662]; FAM234A (BioGRID) [PMID 33961781]; GORASP2 (BioGRID) [PMID 22863883]; GPR17 (BioGRID) [PMID 33961781]; GPR182 (BioGRID) [PMID 33961781]; GTF2A1 (BioGRID) [PMID 22863883]; GYPA (BioGRID) [PMID 33961781]; H1-2 (BioGRID) [PMID 22863883]; H4C1 (IntAct/BioGRID) [PMID 30021884]; H4C11 (IntAct/BioGRID) [PMID 30021884]; H4C12 (IntAct/BioGRID) [PMID 30021884]; H4C13 (IntAct/BioGRID) [PMID 30021884]; H4C14 (IntAct/BioGRID) [PMID 30021884]; H4C15 (IntAct/BioGRID) [PMID 30021884]; H4C16 (IntAct/BioGRID) [PMID 30021884]; H4C2 (IntAct/BioGRID) [PMID 30021884]; H4C3 (IntAct/BioGRID) [PMID 30021884]; H4C4 (IntAct/BioGRID) [PMID 30021884]; H4C5 (IntAct/BioGRID) [PMID 30021884]; H4C6 (IntAct/BioGRID) [PMID 30021884].
TBCD interacts with H4C8 (IntAct/BioGRID) [PMID 30021884]; H4C9 (IntAct/BioGRID) [PMID 30021884]; HCST (BioGRID) [PMID 33961781]; HIF1A (BioGRID) [PMID 27320910]; HNRNPL (BioGRID) [PMID 28611215]; HSPA8 (BioGRID) [PMID 32687490]; HTR6 (BioGRID) [PMID 23027611]; IKBKG (IntAct) [PMID 14743216]; IL17RA (IntAct/BioGRID) [PMID 28514442]; IL1R2 (IntAct/BioGRID) [PMID 28514442, 33961781]; IMMP2L (IntAct/BioGRID) [PMID 31617661]; KIF1B (BioGRID) [PMID 35831314]; KLC2 (BioGRID) [PMID 35831314]; LMBR1L (BioGRID) [PMID 31073040]; LRPPRC (BioGRID) [PMID 35831314]; LRRC25 (BioGRID) [PMID 33961781]; LRRC4 (IntAct/BioGRID) [PMID 28514442, 33961781]; LRRK2 (IntAct) [PMID 31046837]; MAP4 (BioGRID) [PMID 35271311]; MAPT (BioGRID) [PMID 36634849]; ME1 (BioGRID) [PMID 22863883]; MFSD4A (BioGRID) [PMID 33961781]; MGARP (BioGRID) [PMID 33961781]; MTDH (BioGRID) [PMID 22199357]; MTNR1B (IntAct/BioGRID) [PMID 26514267].
TBCD interacts with NASP (BioGRID) [PMID 22863883]; NCR3LG1 (IntAct/BioGRID) [PMID 28514442, 33961781]; NFU1 (BioGRID) [PMID 35831314]; NMI (BioGRID) [PMID 22863883]; NPTN (BioGRID) [PMID 33961781]; NTRK1 (BioGRID) [PMID 25921289]; OSTM1 (BioGRID) [PMID 33961781]; PARP1 (BioGRID) [PMID 35013556]; PDCD1 (BioGRID) [PMID 33961781]; PLEKHA4 (BioGRID) [PMID 31091453]; PLEKHG7 (BioGRID) [PMID 33961781]; POLR2I (IntAct/BioGRID) [PMID 21988832]; POT1 (IntAct/BioGRID) [PMID 21044950]; PPARD (BioGRID) [PMID 33961781]; PPP2CA (BioGRID) [PMID 12912990]; PPP2R1B (HPRD) [PMID 12912990]; PPP2R2B (HPRD) [PMID 12912990]; PPP2R2C (HPRD) [PMID 12912990]; PRKCB (IntAct/BioGRID) [PMID 31980649]; PRKN (BioGRID) [PMID 35256949]; PRNP (BioGRID) [PMID 36543142]; PSMD5 (BioGRID) [PMID 26344197]; QKI (BioGRID) [PMID 33961781]; RAC1 (IntAct/BioGRID) [PMID 31980649]; RIN3 (BioGRID) [PMID 32552912].
TBCD interacts with RNF4 (BioGRID) [PMID 29180619]; RNH1 (BioGRID) [PMID 35831314]; RPN2 (BioGRID) [PMID 36168628]; RPUSD2 (BioGRID) [PMID 22863883]; S100A6 (BioGRID) [PMID 33961781]; SARS1 (BioGRID) [PMID 22863883]; SCN2B (IntAct/BioGRID) [PMID 26186194, 28514442, 33961781]; SCN3B (BioGRID) [PMID 33961781]; SH2D3C (IntAct/BioGRID) [PMID 31980649]; SH3GLB2 (BioGRID) [PMID 22863883]; SMAD9 (IntAct/BioGRID/HPRD) [PMID 15231748]; SNCA (BioGRID) [PMID 36634849]; SNX2 (BioGRID) [PMID 22863883]; STAT1 (BioGRID) [PMID 22863883]; STAT3 (BioGRID) [PMID 22863883]; SULT1C4 (BioGRID) [PMID 33961781]; TBCC (HPRD) [PMID 8706133]; TBCE (BioGRID/HPRD) [PMID 8706133, 9265649, 35831314]; TCP11L1 (IntAct/BioGRID) [PMID 27173435]; TERF1 (IntAct/BioGRID) [PMID 21044950]; TIPARP (BioGRID) [PMID 35439318]; TOM1 (BioGRID) [PMID 22863883]; TOP3B (BioGRID) [PMID 35748872]; TPM3 (BioGRID) [PMID 26344197]; TPM4 (BioGRID) [PMID 26344197].
TBCD interacts with TRIM25 (BioGRID) [PMID 29117863]; TRIM67 (BioGRID) [PMID 36215168]; TSN (BioGRID) [PMID 22863883]; TUBA1A (BioGRID) [PMID 35831314]; TUBB (IntAct/BioGRID/HPRD) [PMID 8706133, 10722852, 20360068, 28514442, 33961781, 35831314]; TUBB2A (IntAct/BioGRID) [PMID 26186194, 28514442, 33961781]; TUBB2B (IntAct/BioGRID) [PMID 26186194, 28514442, 33961781]; TUBB4A (BioGRID) [PMID 33961781]; TUBB4B (IntAct/BioGRID) [PMID 20360068, 33961781, 35271311]; TUBB8 (BioGRID) [PMID 33961781]; VCP (BioGRID) [PMID 29540532]; VCPIP1 (BioGRID) [PMID 33961781]; VPS25 (BioGRID) [PMID 22863883]; VPS29 (BioGRID) [PMID 22863883]; VSIG1 (IntAct/BioGRID) [PMID 28514442, 33961781]; WDR12 (BioGRID) [PMID 22863883]; XRCC6 (IntAct/BioGRID/HPRD) [PMID 16169070]; YWHAQ (BioGRID) [PMID 35831314]; ZNF146 (IntAct/BioGRID) [PMID 27173435]; ZNF836 (IntAct/BioGRID) [PMID 27173435]; ZRANB1 (BioGRID) [PMID 35944360].
TBCD is in a complex with ARL2 (CORUM) [PMID 10831612, 28126905]; TBCE (CORUM) [PMID 28126905]; TUBA1A (CORUM) [PMID 28126905]; TUBB (CORUM) [PMID 28126905].